sulfur dioxygenase activity
Homo sapiens, Gene Ontology annotations

Catalysis of the reaction: S-sulfanylglutathione + O2 + H2O = sulfite + glutathione + 2 H+.

Identifier: GO:0050313
Synonyms: sulphur dioxygenase activity
Parent terms: is a oxidoreductase activity, acting on single donors with incorporation of molecular oxygen, incorporation of two atoms of oxygen
Aspect: molecular function
Evidence codes: EXP inferred from experiment; IBA biological aspect of ancestor; IDA direct assay; IEA electronic annotation

Genes annotated directly (1):
- ETHE1 (ETHE1 persulfide dioxygenase): enables, EXP PMID:19136963; IDA PMID:23144459; EXP PMID:25596185; IEA; 1 more
